positive regulation of cytokinesis (GO:0032467)
Homo sapiens, miEAA, GO Annotations indirect mature

microRNAs (599):
hsa-let-7a-5p, hsa-let-7b-5p, hsa-let-7c-3p, hsa-let-7e-5p, hsa-let-7i-5p, hsa-miR-1-3p, hsa-miR-101-3p, hsa-miR-103a-3p, hsa-miR-105-5p, hsa-miR-106a-5p, hsa-miR-106b-5p, hsa-miR-107, hsa-miR-10a-5p, hsa-miR-10b-5p, hsa-miR-1183, hsa-miR-1200, hsa-miR-1206, hsa-miR-1207-3p, hsa-miR-122-5p, hsa-miR-1225-3p, hsa-miR-1227-5p, hsa-miR-1229-3p, hsa-miR-122b-3p, hsa-miR-122b-5p, hsa-miR-1233-3p,
hsa-miR-1233-5p, hsa-miR-124-3p, hsa-miR-1247-3p, hsa-miR-1250-3p, hsa-miR-1252-3p, hsa-miR-1257, hsa-miR-125a-3p, hsa-miR-125b-5p, hsa-miR-1262, hsa-miR-1263, hsa-miR-1265, hsa-miR-1266-3p, hsa-miR-1268a, hsa-miR-1268b, hsa-miR-1273h-5p, hsa-miR-1277-5p, hsa-miR-128-1-5p, hsa-miR-128-2-5p, hsa-miR-1284, hsa-miR-1285-5p, hsa-miR-1292-3p, hsa-miR-1292-5p, hsa-miR-1298-3p, hsa-miR-1301-3p, hsa-miR-1304-3p,
hsa-miR-1307-3p, hsa-miR-130a-3p, hsa-miR-130b-3p, hsa-miR-132-3p, hsa-miR-1321, hsa-miR-133a-3p, hsa-miR-133a-5p, hsa-miR-133b, hsa-miR-1343-5p, hsa-miR-137-3p, hsa-miR-140-3p, hsa-miR-141-5p, hsa-miR-142-3p, hsa-miR-143-3p, hsa-miR-143-5p, hsa-miR-146a-5p, hsa-miR-146b-5p, hsa-miR-1470, hsa-miR-147a, hsa-miR-148a-3p, hsa-miR-148b-5p, hsa-miR-149-3p, hsa-miR-150-5p, hsa-miR-153-5p, hsa-miR-154-5p,
hsa-miR-155-5p, hsa-miR-15a-5p, hsa-miR-15b-5p, hsa-miR-16-1-3p, hsa-miR-16-5p, hsa-miR-17-5p, hsa-miR-1827, hsa-miR-183-3p, hsa-miR-185-5p, hsa-miR-186-5p, hsa-miR-187-3p, hsa-miR-188-5p, hsa-miR-18a-3p, hsa-miR-190a-3p, hsa-miR-1910-3p, hsa-miR-1915-3p, hsa-miR-192-5p, hsa-miR-193b-3p, hsa-miR-194-5p, hsa-miR-195-5p, hsa-miR-1976, hsa-miR-19a-3p, hsa-miR-19b-3p, hsa-miR-200b-3p, hsa-miR-200b-5p,
hsa-miR-200c-3p, hsa-miR-202-5p, hsa-miR-203a-3p, hsa-miR-204-3p, hsa-miR-204-5p, hsa-miR-205-5p, hsa-miR-2054, hsa-miR-208a-5p, hsa-miR-208b-5p, hsa-miR-20a-3p, hsa-miR-20a-5p, hsa-miR-20b-5p, hsa-miR-21-3p, hsa-miR-21-5p, hsa-miR-211-5p, hsa-miR-2116-5p, hsa-miR-214-5p, hsa-miR-215-3p, hsa-miR-215-5p, hsa-miR-216a-5p, hsa-miR-218-5p, hsa-miR-219b-3p, hsa-miR-22-5p, hsa-miR-221-3p, hsa-miR-223-3p,
hsa-miR-224-5p, hsa-miR-2276-3p, hsa-miR-2278, hsa-miR-24-1-5p, hsa-miR-24-2-5p, hsa-miR-24-3p, hsa-miR-2467-3p, hsa-miR-25-3p, hsa-miR-26a-1-3p, hsa-miR-26a-2-3p, hsa-miR-26a-5p, hsa-miR-26b-5p, hsa-miR-27a-3p, hsa-miR-27b-3p, hsa-miR-28-5p, hsa-miR-2861, hsa-miR-296-3p, hsa-miR-29a-3p, hsa-miR-29b-3p, hsa-miR-29c-3p, hsa-miR-301a-3p, hsa-miR-301b-3p, hsa-miR-302a-3p, hsa-miR-302a-5p, hsa-miR-302b-3p,
hsa-miR-302c-3p, hsa-miR-302c-5p, hsa-miR-302d-3p, hsa-miR-302e, hsa-miR-302f, hsa-miR-3065-3p, hsa-miR-3074-5p, hsa-miR-30b-3p, hsa-miR-30c-1-3p, hsa-miR-30c-2-3p, hsa-miR-30c-5p, hsa-miR-31-3p, hsa-miR-31-5p, hsa-miR-3116, hsa-miR-3119, hsa-miR-3120-3p, hsa-miR-3120-5p, hsa-miR-3121-3p, hsa-miR-3124-3p, hsa-miR-3133, hsa-miR-3135b, hsa-miR-3137, hsa-miR-3144-5p, hsa-miR-3148, hsa-miR-3150a-3p,
hsa-miR-3155a, hsa-miR-3155b, hsa-miR-3163, hsa-miR-3168, hsa-miR-3173-3p, hsa-miR-3175, hsa-miR-3177-5p, hsa-miR-3183, hsa-miR-3187-3p, hsa-miR-3192-5p, hsa-miR-32-3p, hsa-miR-32-5p, hsa-miR-3201, hsa-miR-3202, hsa-miR-320c, hsa-miR-330-3p, hsa-miR-331-5p, hsa-miR-335-3p, hsa-miR-335-5p, hsa-miR-337-3p, hsa-miR-339-5p, hsa-miR-340-5p, hsa-miR-342-3p, hsa-miR-3529-3p, hsa-miR-3529-5p,
hsa-miR-3609, hsa-miR-361-3p, hsa-miR-3611, hsa-miR-3612, hsa-miR-3613-3p, hsa-miR-3613-5p, hsa-miR-3616-5p, hsa-miR-363-3p, hsa-miR-3646, hsa-miR-3651, hsa-miR-3652, hsa-miR-3657, hsa-miR-3658, hsa-miR-3662, hsa-miR-3664-3p, hsa-miR-3666, hsa-miR-367-3p, hsa-miR-3678-3p, hsa-miR-3688-3p, hsa-miR-3689a-3p, hsa-miR-3689b-3p, hsa-miR-3689c, hsa-miR-3689d, hsa-miR-369-3p, hsa-miR-370-3p,
hsa-miR-372-3p, hsa-miR-373-3p, hsa-miR-375-3p, hsa-miR-377-5p, hsa-miR-379-5p, hsa-miR-382-3p, hsa-miR-3907, hsa-miR-3914, hsa-miR-3919, hsa-miR-3929, hsa-miR-3934-5p, hsa-miR-3936, hsa-miR-421, hsa-miR-424-3p, hsa-miR-424-5p, hsa-miR-425-5p, hsa-miR-4252, hsa-miR-4255, hsa-miR-4257, hsa-miR-4264, hsa-miR-4270, hsa-miR-4279, hsa-miR-4284, hsa-miR-429, hsa-miR-4295,
hsa-miR-4306, hsa-miR-4310, hsa-miR-4324, hsa-miR-4421, hsa-miR-4428, hsa-miR-4430, hsa-miR-4434, hsa-miR-4438, hsa-miR-4441, hsa-miR-4446-3p, hsa-miR-4451, hsa-miR-4456, hsa-miR-4463, hsa-miR-4468, hsa-miR-4469, hsa-miR-4471, hsa-miR-4477a, hsa-miR-4478, hsa-miR-4480, hsa-miR-4494, hsa-miR-4499, hsa-miR-449a, hsa-miR-449b-3p, hsa-miR-4503, hsa-miR-4509,
hsa-miR-4516, hsa-miR-4517, hsa-miR-4519, hsa-miR-452-3p, hsa-miR-4520-2-3p, hsa-miR-4520-3p, hsa-miR-4523, hsa-miR-4524a-5p, hsa-miR-4524b-5p, hsa-miR-4529-5p, hsa-miR-4533, hsa-miR-4536-5p, hsa-miR-4537, hsa-miR-454-3p, hsa-miR-455-3p, hsa-miR-4634, hsa-miR-4635, hsa-miR-4636, hsa-miR-4638-3p, hsa-miR-4638-5p, hsa-miR-4640-5p, hsa-miR-4644, hsa-miR-4646-5p, hsa-miR-4649-3p, hsa-miR-4650-3p,
hsa-miR-4660, hsa-miR-4667-3p, hsa-miR-4668-3p, hsa-miR-4669, hsa-miR-4672, hsa-miR-4675, hsa-miR-4677-5p, hsa-miR-4684-5p, hsa-miR-4687-3p, hsa-miR-4695-3p, hsa-miR-4695-5p, hsa-miR-4701-3p, hsa-miR-4705, hsa-miR-4706, hsa-miR-4707-5p, hsa-miR-4708-5p, hsa-miR-4721, hsa-miR-4722-3p, hsa-miR-4722-5p, hsa-miR-4723-3p, hsa-miR-4725-5p, hsa-miR-4726-3p, hsa-miR-4726-5p, hsa-miR-4728-5p, hsa-miR-4733-3p,
hsa-miR-4739, hsa-miR-4741, hsa-miR-4744, hsa-miR-4746-3p, hsa-miR-4749-5p, hsa-miR-4753-5p, hsa-miR-4755-5p, hsa-miR-4756-5p, hsa-miR-4764-5p, hsa-miR-4768-3p, hsa-miR-4770, hsa-miR-4771, hsa-miR-4772-3p, hsa-miR-4775, hsa-miR-4779, hsa-miR-4789-5p, hsa-miR-4791, hsa-miR-4793-3p, hsa-miR-4795-5p, hsa-miR-4796-3p, hsa-miR-4797-3p, hsa-miR-4799-5p, hsa-miR-483-3p, hsa-miR-483-5p, hsa-miR-484,
hsa-miR-485-5p, hsa-miR-486-5p, hsa-miR-490-3p, hsa-miR-491-5p, hsa-miR-497-5p, hsa-miR-5001-3p, hsa-miR-5006-3p, hsa-miR-5007-3p, hsa-miR-5009-3p, hsa-miR-500a-3p, hsa-miR-500b-3p, hsa-miR-501-5p, hsa-miR-5011-5p, hsa-miR-503-5p, hsa-miR-504-3p, hsa-miR-504-5p, hsa-miR-5047, hsa-miR-505-5p, hsa-miR-510-5p, hsa-miR-511-3p, hsa-miR-512-5p, hsa-miR-513a-5p, hsa-miR-513c-5p, hsa-miR-514b-5p, hsa-miR-5186,
hsa-miR-5187-5p, hsa-miR-518a-5p, hsa-miR-5192, hsa-miR-5197-3p, hsa-miR-519a-3p, hsa-miR-519b-3p, hsa-miR-519c-3p, hsa-miR-519d-3p, hsa-miR-520a-3p, hsa-miR-520a-5p, hsa-miR-520b-3p, hsa-miR-520c-3p, hsa-miR-520d-3p, hsa-miR-520e-3p, hsa-miR-520g-3p, hsa-miR-520h, hsa-miR-525-5p, hsa-miR-526b-3p, hsa-miR-526b-5p, hsa-miR-527, hsa-miR-539-5p, hsa-miR-541-3p, hsa-miR-542-3p, hsa-miR-544b, hsa-miR-548aa,
hsa-miR-548ac, hsa-miR-548ad-3p, hsa-miR-548ae-3p, hsa-miR-548ah-3p, hsa-miR-548ah-5p, hsa-miR-548aj-3p, hsa-miR-548am-3p, hsa-miR-548ap-3p, hsa-miR-548aq-3p, hsa-miR-548as-3p, hsa-miR-548at-3p, hsa-miR-548ay-3p, hsa-miR-548bb-3p, hsa-miR-548c-3p, hsa-miR-548d-3p, hsa-miR-548h-3p, hsa-miR-548j-3p, hsa-miR-548t-3p, hsa-miR-548x-3p, hsa-miR-548z, hsa-miR-550b-3p, hsa-miR-552-5p, hsa-miR-556-5p, hsa-miR-5579-5p, hsa-miR-5582-3p,
hsa-miR-5583-3p, hsa-miR-5584-3p, hsa-miR-562, hsa-miR-564, hsa-miR-5683, hsa-miR-5687, hsa-miR-5690, hsa-miR-5692a, hsa-miR-5693, hsa-miR-5697, hsa-miR-5698, hsa-miR-5699-3p, hsa-miR-570-3p, hsa-miR-5703, hsa-miR-573, hsa-miR-576-3p, hsa-miR-577, hsa-miR-581, hsa-miR-585-3p, hsa-miR-590-3p, hsa-miR-591, hsa-miR-592, hsa-miR-593-3p, hsa-miR-593-5p, hsa-miR-597-5p,
hsa-miR-607, hsa-miR-608, hsa-miR-6086, hsa-miR-6088, hsa-miR-6133, hsa-miR-6134, hsa-miR-615-3p, hsa-miR-623, hsa-miR-627-3p, hsa-miR-628-3p, hsa-miR-629-5p, hsa-miR-630, hsa-miR-642a-3p, hsa-miR-642b-3p, hsa-miR-646, hsa-miR-6499-3p, hsa-miR-650, hsa-miR-6500-3p, hsa-miR-6501-3p, hsa-miR-6507-3p, hsa-miR-6507-5p, hsa-miR-6508-3p, hsa-miR-6509-5p, hsa-miR-6511a-5p, hsa-miR-6512-3p,
hsa-miR-6513-3p, hsa-miR-6514-3p, hsa-miR-6516-5p, hsa-miR-654-5p, hsa-miR-658, hsa-miR-660-3p, hsa-miR-665, hsa-miR-670-5p, hsa-miR-6715b-3p, hsa-miR-6720-5p, hsa-miR-6727-3p, hsa-miR-6728-5p, hsa-miR-6731-5p, hsa-miR-6732-3p, hsa-miR-6733-3p, hsa-miR-6734-3p, hsa-miR-6736-3p, hsa-miR-6736-5p, hsa-miR-6741-3p, hsa-miR-6744-5p, hsa-miR-6746-5p, hsa-miR-6747-3p, hsa-miR-675-5p, hsa-miR-6753-5p, hsa-miR-6754-5p,
hsa-miR-6758-3p, hsa-miR-6762-5p, hsa-miR-6763-5p, hsa-miR-6764-5p, hsa-miR-6768-3p, hsa-miR-6768-5p, hsa-miR-6769a-5p, hsa-miR-6769b-3p, hsa-miR-6769b-5p, hsa-miR-6770-5p, hsa-miR-6771-5p, hsa-miR-6773-3p, hsa-miR-6774-3p, hsa-miR-6776-5p, hsa-miR-6778-3p, hsa-miR-6778-5p, hsa-miR-6779-5p, hsa-miR-6780a-5p, hsa-miR-6781-5p, hsa-miR-6785-5p, hsa-miR-6787-3p, hsa-miR-6788-5p, hsa-miR-6791-3p, hsa-miR-6796-3p, hsa-miR-6799-5p,
hsa-miR-6800-3p, hsa-miR-6804-5p, hsa-miR-6807-5p, hsa-miR-6808-5p, hsa-miR-6811-3p, hsa-miR-6814-5p, hsa-miR-6816-3p, hsa-miR-6818-3p, hsa-miR-6818-5p, hsa-miR-6825-5p, hsa-miR-6829-3p, hsa-miR-6835-3p, hsa-miR-6836-3p, hsa-miR-6838-5p, hsa-miR-6839-3p, hsa-miR-6840-3p, hsa-miR-6845-5p, hsa-miR-6847-5p, hsa-miR-6849-3p, hsa-miR-6851-5p, hsa-miR-6854-3p, hsa-miR-6861-5p, hsa-miR-6871-5p, hsa-miR-6874-3p, hsa-miR-6877-5p,
hsa-miR-6878-5p, hsa-miR-6879-3p, hsa-miR-6881-5p, hsa-miR-6883-5p, hsa-miR-6884-5p, hsa-miR-6888-3p, hsa-miR-6890-3p, hsa-miR-6891-5p, hsa-miR-6893-3p, hsa-miR-6893-5p, hsa-miR-6895-3p, hsa-miR-7-5p, hsa-miR-7106-5p, hsa-miR-7109-3p, hsa-miR-7110-3p, hsa-miR-7113-5p, hsa-miR-7152-5p, hsa-miR-7156-3p, hsa-miR-7157-5p, hsa-miR-7158-5p, hsa-miR-7159-3p, hsa-miR-7160-5p, hsa-miR-744-5p, hsa-miR-764, hsa-miR-765,
hsa-miR-766-3p, hsa-miR-7703, hsa-miR-7851-3p, hsa-miR-7853-5p, hsa-miR-7977, hsa-miR-8059, hsa-miR-8076, hsa-miR-8084, hsa-miR-8085, hsa-miR-891a-3p, hsa-miR-892a, hsa-miR-892c-5p, hsa-miR-9-5p, hsa-miR-922, hsa-miR-92a-2-5p, hsa-miR-92a-3p, hsa-miR-92b-3p, hsa-miR-93-3p, hsa-miR-93-5p, hsa-miR-939-5p, hsa-miR-940, hsa-miR-943, hsa-miR-96-5p, hsa-miR-99a-5p
